GO term: agmatine deiminase activity
Species: Arabidopsis thaliana
Database: Gene Ontology annotations
Description: Catalysis of the reaction: agmatine + H2O = N-carbamoylputrescine + NH4+.
Identifier: GO:0047632
Parent terms: is a hydrolase activity, acting on carbon-nitrogen (but not peptide) bonds, in linear amidines
Aspect: molecular function
Evidence codes: EXP inferred from experiment; IDA direct assay; IEA electronic annotation

Genes annotated directly (1):
- EMB1873 (porphyromonas-type peptidyl-arginine deiminase family protein): enables, IDA PMID:12782327; EXP PMID:12914918; IEA
